# spliceosomal snRNP assembly

Organism: Saccharomyces cerevisiae S288C
Source: Gene Ontology annotations
Aspect: biological process
Evidence codes: IBA biological aspect of ancestor; IDA direct assay; IEA electronic annotation; IMP mutant phenotype; NAS non-traceable author statement

The aggregation, arrangement and bonding together of one or more snRNA and multiple protein components to form a ribonucleoprotein complex that is involved in formation of the spliceosome.

Genes annotated directly (17):
- AAR2 (U5 snRNP complex subunit AAR2): involved in, NAS PMID:11720285
- BRR1 (Brr1p): involved in, IDA PMID:40175367; IEA
- CWC2 (active spliceosome conformation promoter CWC2): involved in, IDA PMID:19435883
- LOT5 (Lot5p): involved in, IDA PMID:40175367; IBA
- LSM4 (U6 snRNA complex subunit LSM4): involved in, IBA
- PRP3 (U4/U6-U5 snRNP complex subunit PRP3): involved in, IMP PMID:9326489
- PRP31 (U4/U6-U5 snRNP complex subunit PRP31): involved in, IDA PMID:9199293; IMP PMID:9199293
- PRP8 (U4/U6-U5 snRNP complex subunit PRP8): involved in, NAS PMID:11720285
- SMB1 (mRNA splicing protein SMB1): involved in, NAS PMID:11720285
- SMD1 (mRNA splicing protein SMD1): involved in, NAS PMID:11720285; IBA
- SMD2 (mRNA splicing protein SMD2): involved in, NAS PMID:11720285; IBA
- SMD3 (mRNA splicing protein SMD3): involved in, NAS PMID:11720285; IEA; IBA
- SME1 (mRNA splicing protein SME1): involved in, NAS PMID:11720285; IBA
- SMX2 (mRNA splicing protein SMX2): involved in, NAS PMID:11720285
- SMX3 (mRNA splicing protein SMX3): involved in, NAS PMID:11720285
- SNU114 (U5 snRNP GTPase SNU114): involved in, NAS PMID:11720285
- YHC1 (Yhc1p): involved in, IEA

Complexes and other annotated entities (1):
- U5 small nuclear ribonucleoprotein complex, AAR2 variant: involved in, NAS PMID:11720285

Further genes annotated to more specific terms (7):
LIN1, PRP24, PRP6, SNR14, SNR6, SNR7-L, SNR7-S

Identifier: GO:0000387
Parent terms: is a protein-RNA complex assembly; part of mRNA splicing, via spliceosome
Child terms with annotated genes: spliceosomal tri-snRNP complex assembly (11)
